Set: EOMES
Species: Homo sapiens
Database: Harmonizome dataset ChEA Transcription Factor Targets
Description: eomesodermin. This gene belongs to the TBR1 (T-box brain protein 1) sub-family of T-box genes that share the common DNA-binding T-box domain. The encoded protein is a transcription factor which is crucial for embryonic development of mesoderm and the central nervous system in vertebrates. The protein may also be necessary for the differentiation of effector CD8+ T cells which are involved in defense against viral infections. A similar gene disrupted in mice is shown to be essential during trophoblast development and gastrulation. Alternative splicing results in multiple transcript variants. [provided by RefSeq, May 2013] (NCBI Entrez Gene Database, 8320)
Link: http://www.ncbi.nlm.nih.gov/gene/8320
Set type: transcription factor
Association: target gene-transcription factor associations from low-throughput or high-throughput transcription factor functional studies
Measurement: association by data aggregation

Genes (2452):
AAMDC, AARS1, AARS2, AATF, ABCB6, ABCB8, ABCB9, ABCC4, ABCC5, ABCC8, ABCF2, ABCF3, ABCG2, ABCG4, ABHD14B, ABHD16A, ABHD17B, ABHD2, ABHD4, ABHD6, ABI2, ABLIM1, ABR, ABTB3, ACAD9,
ACADM, ACADSB, ACER3, ACLY, ACOT1, ACP2, ACP3, ACP5, ACP6, ACSL4, ACTG1, ACTR1A, ACTR2, ACTR6, ACY3, ACYP1, ADAM15, ADAM19, ADAMTS5, ADAP2, ADARB1, ADH1A, ADISSP, ADM, ADNP,
ADORA1, ADPGK, ADTRP, AEBP2, AEN, AFAP1L2, AFF4, AFG2A, AFMID, AFTPH, AGAP1, AGER, AGRP, AHNAK, AHSA1, AIFM2, AJUBA, AKAP10, AKAP12, AKAP19, AKAP3, AKAP7, AKAP8, AKIRIN1, AKTIP,
ALAD, ALDH1A2, ALDH1A3, ALDH3A2, ALDOC, ALG13, ALG14, ALKBH2, ALKBH5, ALKBH6, ALOX15, ALOX5, ALOXE3, ALPL, AMACR, AMHR2, AMPD1, AMT, ANAPC13, ANAPC5, ANGEL2, ANK3, ANKDD1A, ANKLE2, ANKRD13A,
ANKRD34A, ANKRD37, ANKRD49, ANKRD50, ANKRD53, ANLN, ANO1, ANO10, ANP32B, ANP32E, ANTXR1, ANXA2, AP1S1, AP3B2, AP4E1, AP5M1, APBA3, APBB2, APH1B, API5, APIP, APLF, APLP1, APLP2, APMAP,
APOA2, APOBR, APP, AQP4, ARCN1, ARF1, ARFGAP1, ARG1, ARG2, ARGLU1, ARHGAP12, ARHGAP17, ARHGAP18, ARHGAP28, ARHGAP42, ARHGDIA, ARHGEF16, ARHGEF18, ARHGEF2, ARHGEF3, ARID5B, ARIH1, ARL13B, ARL15, ARL4A,
ARL4C, ARL4D, ARL6IP1, ARMC12, ARMC5, ARMCX6, ARMH4, ARNT, ARPC5L, ARSD, ARSI, ART5, ASAP1, ASB13, ASB16-AS1, ASB8, ASCC1, ASGR1, ASIC2, ASPHD2, ASTE1, ASTN2, ATE1, ATF2, ATF4,
ATG12, ATG2A, ATG5, ATL3, ATP11C, ATP1A1, ATP1B2, ATP2A2, ATP2B4, ATP5F1A, ATP5F1D, ATP5IF1, ATP5MC1, ATP5MC2, ATP5MC3, ATP5MK, ATP5PB, ATP5PD, ATP6V0A1, ATP6V0A2, ATP6V1E1, ATP8B1, ATP8B2, ATP8B4, ATPAF2,
ATRAID, ATRX, AVEN, AXL, B3GALNT1, B3GALNT2, B3GNT2, B3GNT7, B4GALNT2, B4GALT1, B4GALT5, B9D1, BAG1, BAG2, BBC3, BBS2, BBS4, BCAR1, BCAR3, BCAS2, BCAS3, BCL10, BCL11A, BCL2L1, BDNF,
BECN1, BET1, BET1L, BEX3, BHLHA15, BICD1, BIN1, BLMH, BLNK, BLOC1S1, BLTP2, BMP1, BMP2K, BMP4, BMP8B, BMPR1A, BMS1, BNIP2, BNIPL, BORA, BORCS6, BRD1, BRD2, BRD4, BRSK2,
BSPRY, BTAF1, BTBD10, BTBD7, BTBD9, BTG2, C11orf52, C11orf97, C17orf75, C1orf116, C1orf159, C1orf21, C1orf94, C1QTNF6, C2CD2, C2orf80, C3orf70, C5orf46, CA12, CA14, CAB39L, CABLES1, CACNA1C, CACNB3, CACYBP,
CALB2, CALCOCO1, CALD1, CALU, CAMK1D, CAMK2D, CAMTA1, CANX, CAPN1, CAPN15, CAPN2, CAPN7, CARHSP1, CASC3, CASP8, CASP8AP2, CASTOR3P, CAVIN3, CBX1, CBX2, CBX4, CCDC117, CCDC12, CCDC122, CCDC126,
CCDC198, CCDC25, CCDC28A, CCDC34, CCDC43, CCDC47, CCDC77, CCDC80, CCDC81, CCDC85A, CCDC91, CCDC97, CCKBR, CCL2, CCL20, CCL24, CCM2, CCN1, CCN2, CCND1, CCNY, CCR1, CCT4, CD164, CD248,
CD276, CD46, CD47, CD52, CD55, CD6, CD63, CD96, CDA, CDC42BPB, CDC42EP3, CDC42SE2, CDC50B, CDC6, CDCA3, CDCA7, CDH1, CDH8, CDIP1, CDK12, CDK2AP1, CDK2AP2, CDK5R1, CDKL3, CDKL4,
CDKN1B, CDKN2A, CDRT4, CEMIP2, CENATAC, CENPM, CENPQ, CEP164, CEP170B, CEP20, CEP295, CEP55, CEP85, CEP85L, CEP95, CERS2, CETN1, CFAP58, CGNL1, CGRRF1, CHAMP1, CHCHD1, CHIC2, CHKB, CHMP4B,
CHN1, CHN2, CHRM5, CHRNB1, CHST1, CIBAR1, CINP, CIPC, CISD1, CISD2, CITED2, CIZ1, CKAP4, CKLF, CKS2, CLASRP, CLBA1, CLCN2, CLCN7, CLDN3, CLDN6, CLDN7, CLEC16A, CLIC4, CLK2,
CLK4, CLMB, CLN5, CLRN1, CLSTN1, CLTA, CLTC, CMA1, CMAS, CMC2, CMSS1, CMTM7, CMTM8, CNDP1, CNGA4, CNN3, CNNM4, CNOT10, CNOT4, CNOT6L, CNOT9, CNPY3, CNPY4, CNR2, CNTFR,
CNTNAP1, CNTNAP4, CNTROB, COA3, COA7, COCH, COG3, COIL, COL16A1, COL17A1, COL18A1, COL6A3, COL8A1, COL9A2, COMMD3, COMTD1, COP1, COPA, COPRS, COPS3, COPS5, COPS7A, COQ10A, COQ5, COQ8A,
CORO1C, CORO6, COX10, COX11, COX16, COX7A2, CPD, CPN1, CPNE3, CPVL, CR1L, CRADD, CREBL2, CREBRF, CRH, CRLF3, CRTC3, CRY1, CRYZ, CS, CSDE1, CSF1R, CSN3, CSNK1A1, CSRNP1,
CSRP1, CSTF3, CTBP2, CTDP1, CTNNA1, CTNNAL1, CTPS1, CTR9, CTSB, CTSF, CTTNBP2NL, CUTC, CUX2, CUZD1, CWC15, CWC25, CXADR, CXCR3, CYB5A, CYB5B, CYB5D2, CYB5R1, CYB5R2, CYB5R3, CYFIP1,
CYFIP2, CYLD, CYP26A1, CYP27B1, CYP2C8, CYP2S1, CYRIB, CYSLTR1, DAAM1, DAB2, DAB2IP, DACH1, DACT1, DACT2, DAPK1, DARS2, DBT, DCAF11, DCAF5, DCAF7, DCAKD, DCLK1, DCLRE1B, DCTD, DCUN1D1,
DCUN1D5, DDAH1, DDB1, DDC, DDHD1, DDIT4, DDX19A, DDX19B, DDX39A, DDX42, DDX5, DDX52, DDX59, DEGS1, DENND2C, DENND4A, DENND6B, DFFA, DGAT2, DGKA, DHCR7, DHRS1, DHRS11, DHRS13, DHTKD1,
DHX33, DHX35, DHX8, DHX9, DIAPH3, DIXDC1, DKK1, DLC1, DLG1, DLGAP2, DLGAP4, DLST, DMRTA2, DMTN, DNAAF19, DNAAF2, DNAAF6, DNAH14, DNAH8, DNAJB12, DNAJB2, DNAJC15, DNAJC17, DNAJC22, DNAJC3,
DNAJC7, DNASE1L3, DOCK4, DOK2, DPP8, DPPA2, DRG2, DSPP, DSTN, DTNBP1, DTX3, DUOXA2, DUS2, DUS3L, DUSP11, DUSP12, DUSP13B, DUSP14, DUSP18, DUSP28, DUSP5, DUSP6, DUSP7, DUT, DVL2,
DYNC1LI1, DYNLL2, DZIP1, EARS2, ECHS1, ECPAS, ECT2, EDN1, EDN2, EDNRA, EDNRB, EED, EEF1E1, EEF2, EFCAB14, EFEMP1, EFHD2, EFL1, EFNA4, EFNB2, EFS, EFTUD2, EGFLAM, EGR2, EHBP1,
EIF1, EIF1AX, EIF2A, EIF2AK3, EIF2AK4, EIF2B5, EIF2S2, EIF3F, EIF4EBP1, EIF4ENIF1, EIF4G2, EIF4H, EIF6, ELAC2, ELF1, ELF3, ELF5, ELK3, ELMO2, ELMOD1, ELP4, EMC10, EMC4, EMC9, ENC1,
ENG, ENO1, ENPP2, ENPP7, ENSA, ENTPD3, EOMES, EPCAM, EPHA2, EPHA4, EPHB1, EPHB2, EPHB3, EPHX3, EPOP, EPSTI1, ERBIN, ERCC1, ERGIC1, ERH, ERMAP, ESM1, ESPN, ESRP2, ESRRA,
ESYT1, ETAA1, ETF1, ETNPPL, ETS2, ETV4, EWSR1, EXD2, EXOC5, EXOSC2, EXPH5, EXT1, EYA3, EZH2, EZR, F11R, FAAH, FABP12, FABP5, FADD, FADS1, FADS2, FADS6, FAM114A1, FAM117A,
FAM124A, FAM13B, FAM149B1, FAM162A, FAM163B, FAM174B, FAM185A, FAM20A, FAM222A, FAM222B, FAM227B, FAM234B, FAM24B, FAM32A, FAM3D, FANCB, FAR1, FAR2, FASLG, FBLN2, FBXL14, FBXL15, FBXL20, FBXL3, FBXO15,
FBXO16, FBXO2, FBXO21, FBXO22, FBXO33, FBXO34, FBXO46, FBXO6, FBXW4, FCHO2, FDFT1, FDPS, FDXR, FEM1B, FERMT2, FERRY3, FEZ2, FGD6, FGF11, FGF8, FGFBP1, FGFBP3, FGFR2, FGFR4, FHIP1B,
FHL2, FIBP, FILIP1L, FKBP14, FKBP4, FKRP, FLII, FLOT2, FLVCR1, FLVCR2, FMC1, FMN2, FMNL1, FMR1, FN1, FNBP1, FNDC3A, FNDC5, FOLR1, FOXA1, FOXD2, FOXH1, FOXJ2, FOXL2, FOXN3,
FOXN4, FOXO3, FOXO4, FRMD6, FRS2, FSTL3, FTH1, FUT8, FXR2, FXYD1, FXYD6, FYN, FZD4, FZD8, G2E3, G3BP1, G3BP2, GABARAP, GABARAPL1, GABARAPL2, GABPB1, GABRG2, GADD45G, GADD45GIP1, GAK,
GAL, GALNS, GALNT18, GALNT7, GAPVD1, GAREM1, GARRE1, GASK1B, GATA1, GATA3, GATC, GATD1, GATM, GCH1, GCLC, GCLM, GCM2, GCNT2, GCSH, GDF3, GDPD1, GDPD5, GFRA1, GGA2, GGTA1P,
GHRH, GID4, GIPC2, GJA5, GJB3, GLB1, GLCE, GLIPR1L1, GLIS3, GLRX3, GLUL, GLYCTK, GNAL, GNAS, GNB2, GNG7, GNG8, GNL3, GNL3L, GNPNAT1, GNPTAB, GNRH2, GOLGA7, GOLM1, GORASP2,
GOSR2, GPALPP1, GPD2, GPR107, GPR137C, GPR180, GPRC5B, GPRC5D, GPRIN2, GPSM2, GPX1, GPX2, GPX7, GPX8, GRAMD1A, GRAP, GRB2, GREM2, GRHL2, GRHL3, GRIA3, GRIK4, GRK6, GRM8, GRPEL1,
GRPEL2, GSC, GSKIP, GSTCD, GSTP1, GSTT2, GTF2A1, GTF2A2, GTF2E2, GTF2F2, GTPBP3, GTPBP4, GTPBP6, GTPBP8, GUCA2A, GXYLT1, GYPA, H1-2, H2AC12, H2AZ1, H3-3A, H3C10, H3C8, H4C2, H4C8,
HADHB, HAND1, HAPSTR1, HAS2, HAUS4, HBEGF, HBS1L, HCN3, HDAC10, HDC, HDGF, HDHD5, HEATR6, HECTD3, HEG1, HELB, HELLS, HELZ, HEPH, HERC2, HERPUD2, HES1, HES2, HES7, HEXIM1,
HEXIM2, HGF, HHEX, HIC2, HIF3A, HIPK1, HK2, HMBS, HMGXB3, HNMT, HNRNPAB, HNRNPD, HNRNPH1, HNRNPK, HNRNPLL, HNRNPM, HNRNPUL1, HOXA10, HOXA11, HOXA3, HOXB1, HOXB9, HOXC11, HOXD9, HP1BP3,
HPDL, HPS3, HRH1, HROB, HS3ST2, HS6ST3, HSD17B1, HSD17B12, HSD17B2, HSD3B1, HSP90AA1, HSP90B1, HSPA12A, HSPA4, HSPA8, HSPB1, HSPBAP1, HSPH1, HTR1A, HTRA2, HUNK, HUS1, HYAL1, IARS2, ID1,
ID2, ID4, IDE, IDH3A, IDNK, IDO1, IDO2, IER2, IER5, IFI35, IFI6, IFITM1, IFITM2, IFITM3, IFNLR1, IFT25, IFT43, IGF2BP3, IGF2R, IGFBP3, IGFBP6, IGSF21, IGSF8, IGSF9, IKZF5,
IL11RA, IL13, IL17F, IL17RD, IL23A, IL25, IL6ST, ILK, ILRUN, INF2, ING1, ING5, INPP1, INSIG2, INTS10, INTS2, INTS4, INTS6, INTS7, INTS9, IP6K1, IQCF4P, IQGAP1, IRAG2, IRAK2,
IRF1, IRF2BP2, IRF2BPL, IRF8, IRX3, IRX5, IRX6, ISCU, ISG20, IST1, ITGA11, ITGA5, ITGAE, ITGAV, ITGB1, ITLN2, ITM2C, IVNS1ABP, JADE1, JAGN1, JAKMIP1, JARID2, JMJD1C, JMJD4, JMJD8,
JMY, JPH2, JPT2, JTB, KAT6B, KAT7, KAT8, KATNAL1, KATNIP, KBTBD7, KCNA5, KCNG3, KCNJ2, KCNJ4, KCNJ5-AS1, KCNK1, KCNK5, KCNN3, KCTD10, KCTD3, KCTD7, KCTD9, KDELR3, KDM1A, KDM2B,
KDM6B, KEAP1, KHNYN, KIAA0319L, KIAA0753, KIF11, KIF1B, KIF21A, KIFBP, KLC1, KLF12, KLF5, KLF6, KLF7, KLF9, KLHDC4, KLHDC8A, KLHDC9, KLHL2, KLHL21, KLHL28, KLHL5, KLK15, KMT2C, KMT2D,
KNDC1, KPNA1, KPNA4, KPTN, KRABD3, KREMEN2, KRT10-AS1, KRT19, KRT31, KRT9, KRTCAP2, KTN1, KY, L2HGDH, L3MBTL2, LACTB2, LAMA2, LAMB1, LAMC1, LAMP2, LAMTOR2, LARGE1, LARGE2, LASP1, LBH,
LBR, LCE2A, LCE3E, LDB1, LDLR, LEFTY1, LEFTY2, LEMD1, LEO1, LEPROT, LGALS12, LGALS3, LGALS8, LGR5, LGTN, LHX1, LHX3, LHX4, LHX8, LIG3, LIG4, LIMK2, LIMS1, LIN28A, LIPH,
LITAF, LLGL1, LMBRD1, LMTK1, LNX2, LOXL1, LPP, LRATD1, LRIG3, LRP8, LRRC1, LRRC14B, LRRC58, LRRC8A, LRRC8D, LRRFIP1, LRRFIP2, LRRN4, LSM12, LSM2, LY6E, LYN, LYPD1, LYSET, LYSMD4,
LZTFL1, MACF1, MACO1, MACROH2A1, MACROH2A2, MADD, MAEA, MAFK, MAGED1, MAGED2, MAGI3, MAN1A2, MAN1C1, MAN2B1, MANBAL, MAP1LC3B, MAP1S, MAP2, MAP2K1, MAP2K3, MAP2K4, MAP2K6, MAP3K1, MAP3K14, MAP3K8,
MAP3K9, MAP4K2, MAP4K4, MAP4K5, MAPK1, MAPK6, MAPKBP1, MARCHF10, MARCKS, MARVELD3, MAT2A, MATR3, MAX, MB21D2, MBD3L1, MBD4, MBNL2, MBOAT2, MBP, MBTPS1, MCL1, MCM4, MCM7, MCM9, MDFIC,
MDGA2, MDK, MDM2, MDM4, MED11, MED24, MED8, MEI4, MEIS1, MEIS2, MEOX1, METAP1, METAP1D, METTL2A, METTL8, MFAP4, MFGE8, MFN2, MGAT1, MGAT4A, MGAT5, MGMT, MGRN1, MGST1, MICAL3,
MICU1, MID1, MIDEAS, MIEN1, MIGA2, MINDY2, MINPP1, MIPEP, MIR22HG, MIR9-1HG, MIXL1, MKLN1, MKRN1, MLANA, MLLT3, MLLT6, MLXIPL, MLYCD, MMP9, MOB3B, MORC2, MORC4, MORN4, MOV10, MOXD1,
MPDU1, MPHOSPH8, MPP2, MPZ, MPZL1, MRAS, MRPL14, MRPL17, MRPL23, MRPL24, MRPL27, MRPL33, MRPL45, MRPL48, MRPL49, MRPS15, MRPS23, MRPS31, MRPS6, MS4A2, MSANTD4, MSH2, MSI1, MSI2, MSRA,
MSRB3, MTARC2, MTCH2, MTERF4, MTFR1L, MTHFR, MTHFS, MTHFSD, MTIF2, MTMR12, MTMR2, MTVR2, MVP, MYBBP1A, MYC, MYCN, MYL12A, MYL4, MYLIP, MYLK3, MYNN, MYO1B, MYO1D, MYOZ1, N4BP2,
NAA38, NAA60, NAB2, NABP1, NADSYN1, NAGLU, NAGS, NANS, NAP1L1, NAT10, NATD1, NBEA, NBL1, NCALD, NCAM1, NCBP1, NCBP3, NCDN, NCKAP1, NCOA2, NCOA5, NCOR1, NDC1, NDC80, NDEL1,
NDFIP2, NDST2, NDUFA9, NDUFC2, NECAP1, NECTIN2, NEDD4, NEDD4L, NEFL, NEK2, NEK8, NELL2, NEMF, NEO1, NET1, NETO1, NEURL4, NF1, NFASC, NFAT5, NFATC1, NFE2L2, NFIL3, NFX1, NGEF,
NHERF2, NHLRC3, NHSL1, NHSL3, NIN, NINJ2, NIPA1, NIPAL3, NIPBL, NIT1, NKIRAS2, NKX6-2, NLGN1, NLGN2, NMRAL1, NMT1, NOCT, NOL11, NOL6, NOP16, NOP58, NOTCH1, NOTCH2, NOTCH3, NOTUM,
NPAS2, NPC2, NPEPPS, NPL, NPM2, NPM3, NPPB, NPR1, NR1H3, NR2F1, NR2F2, NR4A1, NR5A1, NR6A1, NRARP, NRBP2, NRCAM, NREP, NRF1, NRP1, NRP2, NRSN1, NRXN1, NSFL1C, NSMAF,
NSRP1, NSUN4, NT5C1B, NTAN1, NTM, NTN4, NTRK3, NUAK1, NUAK2, NUB1, NUDT2, NUFIP2, NUMB, NUP153, NUP155, NUP37, NUP50, NUP58, NUP88, NXF1, NXN, OAT, OCRL, ODAD2, ODAD4,
ODC1, OGT, OLFML1, OPTN, OR52A1, OR56B4, ORAI1, ORAI3, ORC3, ORC5, ORM1, ORMDL2, ORMDL3, OSBPL3, OSBPL8, OSCP1, OSER1, OTUD5, OTUD7B, OVCA2, P2RX4, P2RX7, P4HA2, PABPC5, PABPN1,
PACS1, PAG1, PAICS, PARD6B, PARP1, PATJ, PAWR, PAX1, PAX6, PCBP1, PCCA, PCCB, PCDH1, PCDH7, PCDH8, PCGF5, PCID2, PCIF1, PCMTD1, PCNA, PCNX4, PCOLCE, PCSK1N, PCSK9, PCTP,
PCYOX1L, PDCD6, PDE4B, PDHX, PDK2, PDLIM1, PDLIM2, PDLIM5, PDZK1, PDZRN3, PDZRN4, PELI3, PERP, PEX1, PEX5, PFKFB2, PFN2, PGAM5, PGM1, PGM5, PGRMC1, PGS1, PHACTR3, PHB1, PHC1,
PHETA1, PHF12, PHF23, PHF7, PIANP, PIAS3, PICALM, PIGF, PIGL, PIGV, PIGW, PIK3C2A, PIK3CB, PIK3CD, PIK3IP1, PIK3R5, PIKFYVE, PIM1, PINK1, PIP4K2B, PIP4K2C, PIP4P1, PITPNC1, PITX2, PKD2L2,
PKIG, PKN2, PKNOX1, PLA2G12B, PLAGL1, PLAU, PLAUR, PLBD2, PLCD1, PLCD3, PLCE1, PLCG2, PLCH2, PLCXD1, PLD5, PLEKHA2, PLEKHA7, PLEKHB1, PLEKHG3, PLEKHG5, PLEKHH1, PLEKHM1, PLET1, PLIN2, PLIN3,
PLK2, PLLP, PLOD1, PLOD2, PLP2, PLPP3, PMFBP1, PMP22, PNKD, PNMA1, PNP, PNPLA7, PNPO, POC1A, PODXL, POLD3, POLDIP2, POLG, POLG2, POLH, POLR1F, POLR2K, POLR3K, POU3F1, POU6F1,
PPARD, PPEF2, PPFIA4, PPFIBP2, PPHLN1, PPIL3, PPL, PPM1G, PPM1J, PPP1CB, PPP1R10, PPP1R11, PPP1R13B, PPP1R14A, PPP1R1A, PPP1R2P4, PPP1R9A, PPP1R9B, PPP2CA, PPP2R2B, PPP2R3A, PPP2R3C, PPP2R5A, PPP3CB, PPP3R2,
PPP6R2, PRAG1, PRCP, PRDX1, PRDX3, PRKAA2, PRKAB1, PRKAR1A, PRKCH, PRKCQ, PRLR, PRMT2, PRND, PRNP, PROK2, PRPF3, PRPF38A, PRPF4, PRPSAP2, PRRG4, PRSS23, PRSS30P, PRSS46P, PRSS8, PRTG,
PRUNE1, PRXL2A, PSAP, PSEN1, PSMA1, PSMA5, PSMA6, PSMB2, PSMB3, PSMB6, PSMB7, PSMC1, PSMD11, PSMD12, PSMD3, PSMD7, PSMD9, PSME3, PSMG1, PSMG2, PTBP3, PTCH1, PTGES3, PTGR3, PTH1R,
PTP4A1, PTPN13, PTPN21, PTPN3, PTPN6, PTPRD, PTPRE, PTPRG, PTPRT, PTRH2, PTTG1, PUM2, PURA, PWP1, PYCR2, PYGL, PYM1, QKI, QPRT, QTGAL, QTMAN, QTRT2, R3HCC1L, RAB11FIP3, RAB11FIP4,
RAB17, RAB18, RAB20, RAB21, RAB25, RAB29, RAB30, RAB31, RAB36, RAB38, RAB3B, RAB3IL1, RAB3IP, RAB7A, RABEP1, RABEP2, RABEPK, RABIF, RAC1, RACK1, RAD17, RAD18, RAD21, RAD51D, RAD54B,
RAD9B, RAI14, RALGAPA2, RALYL, RAMP3, RAN, RANBP10, RANBP9, RANGRF, RAP1A, RAP1GAP, RAP2A, RAPGEFL1, RASEF, RASL11A, RASL12, RASSF1, RB1, RBFOX2, RBM12, RBM14, RBM34, RBM39, RBM4, RBM41,
RBM8A, RBMS1, RBMS3, RBPJ, RBPMS2, RCAN3, RCC1, RCL1, RCOR3, RDH11, REEP3, REL, RELT, REM2, RERE, RESF1, RFFL, RFNG, RFTN1, RFX3, RGL1, RGMA, RGS10, RGS16, RGS3,
RGS7BP, RGS8, RHBDL1, RHOA, RHOBTB2, RHOD, RHOF, RIF1, RIMOC1, RIMS2, RIOX1, RIPPLY3, RLIM, RMND5B, RNASE4, RNASEH2B, RND1, RND2, RNF10, RNF103, RNF114, RNF128, RNF149, RNF167, RNF214,
RNF220, RNF24, RNF41, RNPEP, RNPEPL1, RO60, RORA, RPL14, RPL15, RPL19, RPL3, RPL31, RPL32, RPL37, RPL39, RPLP1, RPP40, RPRML, RPS12, RPS14, RPS27, RPS6, RPS6KA2, RPS6KA3, RPS6KC1,
RPSA, RRAS2, RREB1, RRM2, RRP8, RSU1, RTF2, RTKN, RTN1, RTN2, RTN4IP1, RTRAF, RUNDC3A, RUNX1, RUNX3, RUSC2, RYBP, S100A10, S100A16, S100PBP, S1PR1, S1PR2, SACK1B, SALL3, SAMD8,
SASS6, SAT2, SBDS, SC5D, SCAF11, SCARA3, SCARA5, SCARB2, SCD, SCD5, SCMH1, SCN4A, SCPEP1, SDC4, SDF2, SDHB, SDR16C5, SEC14L1, SEC23A, SEC62, SECISBP2, SECISBP2L, SEMA4G, SEMA6A, SEPTIN11,
SERGEF, SERPINB2, SERPINB8, SERTAD2, SESN2, SETDB2, SEZ6, SF3B1, SF3B3, SF3B5, SFMBT2, SFR1, SFTPD, SFXN3, SGMS1, SGPL1, SGSM2, SGSM3, SH2B1, SH3BP4, SH3BP5L, SH3KBP1, SH3PXD2B, SH3RF2, SHC1,
SHFL, SHISA2, SHISA3, SHMT1, SHTN1, SIAH1, SIKE1, SIN3A, SINHCAF, SIRAL1, SIRPA, SIRT4, SIVA1, SKA3, SKIL, SKP1, SLC10A6, SLC12A4, SLC12A6, SLC13A5, SLC14A2, SLC16A1, SLC16A11, SLC16A13, SLC19A2,
SLC1A3, SLC22A15, SLC22A17, SLC22A5, SLC23A2, SLC25A11, SLC25A12, SLC25A20, SLC25A23, SLC25A28, SLC25A35, SLC25A39, SLC25A42, SLC25A44, SLC26A11, SLC26A2, SLC27A2, SLC28A3, SLC29A2, SLC29A3, SLC2A1, SLC2A14, SLC2A3, SLC30A4, SLC30A6,
SLC35A3, SLC35E1, SLC37A4, SLC38A1, SLC38A10, SLC38A4, SLC39A11, SLC39A4, SLC3A2, SLC40A1, SLC44A1, SLC44A3, SLC45A3, SLC46A1, SLC4A8, SLC52A1, SLC52A3, SLC5A12, SLC60A2, SLC6A13, SLC71A1, SLC7A1, SLC7A2, SLC7A5, SLC7A7,
SLC8A3, SLFN5, SLMAP, SLPI, SLTM, SLX4, SMAD3, SMAD4, SMAD5, SMAD6, SMAD7, SMAP1, SMAP2, SMARCA5, SMARCAL1, SMARCC1, SMARCD2, SMARCE1, SMC3, SMC4, SMC5, SMG6, SMG7, SMG8, SMIM3,
SMNDC1, SMTN, SMUG1, SMURF1, SMURF2, SNAI3, SNAP25, SNAP47, SNAPC3, SNAPC5, SNRK, SNRNP27, SNRNP48, SNRPA, SNRPD2, SNRPG, SNTB2, SNX10, SNX11, SNX24, SNX3, SNX9, SOD1, SORBS1, SORL1,
SOX13, SOX15, SOX21, SP110, SP4, SPA17, SPAG9, SPARC, SPATA1, SPATA2L, SPATA6, SPATS2, SPECC1, SPINT2, SPMAP1, SPOCK3, SPOP, SPPL3, SPRED1, SPRED2, SPRY2, SPSB2, SPTBN1, SPTSSA, SRARP,
SRC, SREBF2, SRF, SRGAP2, SRR, SRRM1, SRSF2, SRSF3, SSB, SSBP3, SSH2, ST7, ST7L, ST8SIA1, STAMBP, STARD10, STARD13, STARD3, STAT2, STAT3, STAT5B, STC2, STIL, STK24, STK3,
STK33, STK38, STK4, STN1, STOM, STOX2, STPG1, STRADA, STRN3, STT3B, STX4, STX8, STXBP3, STYK1, SUCLG1, SUGT1, SULF2, SUMO3, SUPT16H, SUPT5H, SUPV3L1, SURF1, SV2B, SYCE2, SYNJ2BP,
SYS1, SYT3, SYTL1, SYTL2, TAAR9, TACC1, TACC2, TACO1, TACSTD2, TAGLN, TAGLN2, TALDO1, TANC1, TARDBP, TAS1R1, TATDN2, TAX1BP1, TBC1D13, TBCE, TBK1, TBL1XR1, TBPL1, TBX20, TBX3, TBXA2R,
TCEA3, TCEANC2, TCF12, TCF20, TDRD1, TDRKH, TEAD1, TEAD4, TERT, TES, TESC, TESK2, TFAP2A, TFAP2C, TFCP2L1, TFDP1, TFIP11, TFPI, TGFBR3, TGIF1, THUMPD1, TICRR, TIMM10B, TIMM22, TIMM23,
TIMM8A, TIPARP, TIPRL, TJP2, TK2, TLCD1, TLE3, TLK2, TM4SF20, TM7SF2, TM9SF1, TM9SF2, TMBIM4, TMCC2, TMCC3, TMED1, TMED10, TMED5, TMEM101, TMEM102, TMEM11, TMEM115, TMEM116, TMEM123, TMEM125,
TMEM126A, TMEM126B, TMEM132E, TMEM135, TMEM145, TMEM161B, TMEM165, TMEM17, TMEM170A, TMEM183A, TMEM185B, TMEM220, TMEM231, TMEM245, TMEM256, TMEM266, TMEM268, TMEM278, TMEM37, TMEM40, TMEM41B, TMEM43, TMEM59, TMEM63A, TMEM65,
TMEM80, TMEM92, TMEM97, TMPO, TMTC3, TNC, TNFAIP1, TNFAIP2, TNFAIP3, TNFRSF10B, TNFRSF13B, TNFRSF19, TNIP1, TNNT2, TNPO1, TNRC18, TOB1, TOMM20, TOMM40L, TOP6BL, TP53, TP53BP1, TP53BP2, TP53INP1, TPD52,
TPD52L2, TPH1, TPM1, TPM2, TPP2, TPRA1, TPRG1L, TPT1, TPTE2, TRABD, TRAPPC1, TRAPPC13, TRAPPC3, TRIB2, TRIM11, TRIM5, TRIM7, TRIOBP, TRIP10, TRIP4, TRIT1, TRMO, TRMT10A, TRMT10B, TRMT1L,
TRMT44, TRPC4AP, TRPM1, TRPM4, TSC22D1, TSC22D3, TSG101, TSKU, TSPAN14, TSPAN18, TSPAN5, TSPAN9, TSSK1B, TTC14, TTC19, TTC39C, TTC5, TTF1, TTI1, TTLL12, TTLL5, TUBA3C, TUBG2, TUFT1, TWF2,
TXNDC12, TXNIP, TXNL1, TXNRD1, TYW3, UACA, UBALD2, UBB, UBC, UBE2E3, UBE2M, UBE3D, UBLCP1, UBN1, UBQLN4, UBR2, UBR7, UBXN2A, UBXN2B, UCK2, UGGT1, UGP2, UGT2B7, UIMC1, ULK2,
UNC5B, UNC80, UNC93B3, UNK, UPK3B, UROD, USP10, USP12, USP22, USP27X, USP28, USP47, USP49, USP53, USP54, USP6, UTP18, UTP25, UTP4, UTP6, UTS2R, VAMP2, VANGL1, VAT1, VAV1,
VCL, VCP, VDAC2, VDAC3, VDR, VENTX, VEZF1, VEZT, VMA12, VMP1, VPS33B, VPS37B, VPS37C, VPS53, VRTN, VWF, VXN, WAPL, WBP4, WDR33, WDR38, WDR4, WDR45, WEE1, WIF1,
WIPF2, WIPI1, WNT2B, WNT3, WNT7A, WRAP53, WSB1, WSB2, WTAP, WTIP, WWC1, WWC2, XBP1, XKR8, XPO1, XRCC4, XTBD1, YIF1A, YIF1B, YIPF1, YLPM1, YPEL2, YWHAB, YWHAG, YWHAZ,
ZBTB2, ZBTB37, ZBTB4, ZBTB40, ZC3H14, ZC3H8, ZCCHC7, ZDHHC17, ZDHHC20, ZDHHC5, ZFAND1, ZFAND5, ZFAND6, ZFAT, ZFHX3, ZFP28, ZFP36, ZFP36L1, ZFP42, ZFP90, ZFP91, ZFPM1, ZFYVE1, ZFYVE19, ZFYVE26,
ZIC2, ZIC3, ZIC5, ZKSCAN3, ZMIZ1, ZMIZ2, ZMPSTE24, ZMYND8, ZNF148, ZNF175, ZNF18, ZNF205, ZNF213, ZNF219, ZNF232, ZNF250, ZNF277, ZNF280D, ZNF3, ZNF331, ZNF384, ZNF395, ZNF428, ZNF438, ZNF445,
ZNF496, ZNF503, ZNF512, ZNF516, ZNF521, ZNF524, ZNF566, ZNF569, ZNF606, ZNF609, ZNF623, ZNF639, ZNF644, ZNF653, ZNF668, ZNF692, ZNF7, ZNF704, ZNF705A, ZNF706, ZNF830, ZNF839, ZPBP2, ZRANB1, ZSCAN22,
ZWINT, ZZEF1
